# Fc gamma receptor mediated signaling pathway

Organism: Rattus norvegicus
Source: Rat Genome Database Pathway Ontology annotations
Evidence codes: IEA electronic annotation

The signaling cascade initiated by an activated Fc gamma receptor. Fc receptors are classified by the type of antibody they recognize; thus, Fc gamma receptors bind IgG, the most common type of antibody. Fc gamma receptors belong to the immunoglobulin superfamily.

Genes annotated directly: IEA from KEGG (85):
Akt1 Akt2 Akt3 Amph Arf6 Arpc1a Arpc1b Arpc2 Arpc3 Arpc4 Arpc5 Arpc5l Asap1 Asap2 Cdc42 Cfl1 Cfl2 Crk Crkl Dnm1 Dnm1l Dnm2 Dnm3 Dock2 Fcgr1a
Fcgr2a Fcgr2b Gab2 Gsn Hck Inpp5d Lat Limk1 Limk2 Lyn Map2k1 Mapk1 Mapk3 Marcks Marcksl1 Myo10 Ncf1 Pak1 Pik3ca Pik3cb Pik3cd Pik3r1 Pik3r2 Pik3r3 Pik3r5
Pip5k1a Pip5k1b Pip5k1c Pla2g4a Pla2g6 Plcg1 Plcg2 Pld1 Pld2 Plpp1 Plpp2 Plpp3 Prkca Prkcb Prkcd Prkce Prkcg Ptprc Rac1 Rac2 Raf1 Rps6kb1 Rps6kb2 Scin Sphk1
Sphk2 Syk Vasp Vav1 Vav2 Vav3 Was Wasf1 Wasf2 Wasl

Identifier: PW:0001146
Parent terms: is a phagocytosis pathway; is a Fc receptor mediated signaling pathway
